CoA-transferase activity
Drosophila melanogaster, Gene Ontology annotations

Catalysis of the transfer of a coenzyme A (CoA) group from one compound (donor) to another (acceptor).

Identifier: GO:0008410
Parent terms: is a transferase activity, transferring sulphur-containing groups
Child terms with annotated genes: succinyl-CoA:3-oxo-acid CoA-transferase activity (1); acetate CoA-transferase activity (1); succinate-hydroxymethylglutarate CoA-transferase activity (1)
Aspect: molecular function
Evidence codes: IEA electronic annotation

Genes annotated directly (3):
- CG10877 (uncharacterized protein): enables, IEA
- CG7920 (uncharacterized protein): enables, IEA
- SCOT (Succinyl-CoA:3-ketoacid CoA transferase): enables, IEA
